# increased vegetative cell population viability

Organism: Schizosaccharomyces pombe
Source: PomBase single-locus phenotype annotations

A vegetative cell population phenotype in which a larger than normal proportion of cells is viable. In High Throughput Phenotyping this is typically assessed using phloxine as a dye.

Genes whose perturbation gives this phenotype (70):
- abp2 (ARS-binding protein Abp2): abp2delta (deletion, cell growth assay) PMID:34984977; abp2delta (deletion, cell viability assay) PMID:34984977
- adh1 (alcohol dehydrogenase Adh1): adh1delta (deletion, cell viability assay) PMID:34984977
- bot1 (mitochondrial ribosomal protein subunit S45): bot1delta (deletion, cell viability assay) PMID:34984977
- cmr2 (AMP binding enzyme): cmr2delta (deletion, cell growth assay) PMID:34984977; cmr2delta (deletion, cell viability assay) PMID:34984977
- dad2 (DASH complex subunit Dad2): dad2delta (deletion, cell viability assay) PMID:34984977
- dbl2 (DNA recombination protein Dbl2): dbl2delta (deletion, cell viability assay) PMID:34984977
- dri1 (RNA-binding protein involved in heterochromatin assembly Dri1): dri1delta (deletion, cell viability assay) PMID:34984977
- duf89 (cobalt/nickel-dependent phosphatase): duf89delta (deletion, cell growth assay) PMID:34984977
- elp1 (elongator subunit Iki3): elp1delta (deletion, cell viability assay) PMID:34984977
- elp3 (elongator complex histone acetyltransferase subunit Elp3): elp3delta (deletion, cell viability assay) PMID:34984977
- elp6 (elongator complex subunit Elp6): elp6delta (deletion, cell viability assay) PMID:34984977
- erm1 (metallopeptidase 1): erm1delta (deletion, cell viability assay) PMID:34984977
- ess1 (protein ess1): ess1delta (deletion, cell growth assay) PMID:34984977
- ftp105 (Ubp5 interacting protein Ftp10): hid1delta (deletion, cell growth assay) PMID:34984977; hid1delta (deletion, cell viability assay) PMID:34984977
- git3 (G-protein-coupled receptor Git3): git3delta (deletion, cell viability assay) PMID:34984977
- gpd1 (glycerol-3-phosphate dehydrogenase Gpd1): gpd1delta (deletion, cell viability assay) PMID:34984977
- gpd2 (glycerol-3-phosphate dehydrogenase Gpd2): gpd2delta (deletion, cell viability assay) PMID:34984977
- gsk3 (serine/threonine protein kinase Gsk3): gsk3delta (deletion, cell viability assay) PMID:34984977
- int6 (translation initiation factor): int6delta (deletion, cell viability assay) PMID:34984977
- kgd1 (alpha-ketoglutarate dehydrogenase): kgd1delta (deletion, cell viability assay) PMID:34984977
- lcf1 (long-chain-fatty-acid-CoA ligase Lcf1): lcf1delta (deletion, cell viability assay) PMID:34984977
- meu19 (ncRNA): meu19delta (deletion, cell growth assay) PMID:34984977
- mix23 (protein mix23): mix23delta (deletion, cell growth assay) PMID:34984977; mix23delta (deletion, cell viability assay) PMID:34984977
- moc3 (DNA-binding transcription factor Moc3): moc3delta (deletion, cell growth assay) PMID:34984977
- moe1 (translation initiation factor eIF3d): moe1delta (deletion, cell viability assay) PMID:34984977
- mrpl1 (mitochondrial 54S ribosomal protein uL1m): mrpl1delta (deletion, cell viability assay) PMID:34984977
- mug62 (acetyl-CoA biosynthesis protein): mug62delta (deletion, cell growth assay) PMID:34984977
- ncRNA.1343 (ncRNA): ncRNA-1343delta (deletion, cell viability assay) PMID:34984977; ncRNA-1343delta (deletion, cell growth assay) PMID:34984977
- ndk1 (nucleoside diphosphate kinase Ndk1): ndk1delta (deletion, cell viability assay) PMID:34984977
- oga1 (protein stm1): oga1delta (deletion, cell growth assay) PMID:34984977
- par1 (serine/threonine protein phosphatase PP2A regulatory subunit B-56 Par1): par1delta (deletion, cell viability assay) PMID:34984977
- pdb1 (pyruvate dehydrogenase e1 component beta subunit Pdb1): pdb1delta (deletion, cell viability assay) PMID:34984977
- pef1 (cyclin-dependent protein kinase Pho85/PhoA-like Pef1): pef1delta (deletion, cell viability assay) PMID:34984977
- pek1 (MAP kinase kinase Pek1): pek1delta (deletion, cell viability assay) PMID:34984977
- php3 (CCAAT-binding factor complex subunit Php3): php3delta (deletion, cell viability assay) PMID:34984977
- php5 (CCAAT-binding factor complex histone fold subunit Php5): php5delta (deletion, cell viability assay) PMID:34984977
- pht1 (histone H2A.Z-like protein Pht1): pht1delta (deletion, cell viability assay) PMID:34984977
- pib2 (zf-FYVE type zinc finger protein and glutamine sensor Pib2): pib2delta (deletion, cell growth assay) PMID:34984977; pib2delta (deletion, cell viability assay) PMID:34984977
- pka1 (cAMP-dependent protein kinase catalytic subunit Pka1): pka1delta (deletion, cell viability assay) PMID:34984977
- ppk16 (serine/threonine protein kinase Ppk16): ppk16delta (deletion, cell viability assay) PMID:34984977
- reb1 (RNA polymerase I transcription termination factor/ RNA polymerase II transcription factor Reb1): reb1delta (deletion, cell viability assay) PMID:34984977
- rpl3202 (60S ribosomal protein eL32): rpl3202delta (deletion, cell viability assay) PMID:34984977
- rps1502 (40S ribosomal protein uS19): rps1502delta (deletion, cell viability assay) PMID:34984977
- rps2402 (40S ribosomal protein eS24): rps2402delta (deletion, cell viability assay) PMID:34984977
- rst2 (DNA-binding transcription factor, glucose starvation sensing, Rst2): rst2delta (deletion, cell viability assay) PMID:34984977
- rsv2 (DNA-binding transcription factor Rsv2): rsv2delta (deletion, cell growth assay) PMID:34984977; rsv2delta (deletion, cell viability assay) PMID:34984977
- sce3 (translation initiation factor): sce3delta (deletion, cell viability assay) PMID:34984977
- set9 (histone lysine H4-K20 methyltransferase Set9): set9delta (deletion, cell growth assay) PMID:34984977
- shd1 (Sla1 family protein Shd1): shd1delta (deletion, cell viability assay) PMID:34984977
- SPOM_SPAC11E3.12 (uncharacterized protein): SPAC11E3.12delta (deletion, cell growth assay) PMID:34984977
- SPOM_SPAC227.17C (uncharacterized protein): rea1delta (deletion, cell viability assay) PMID:34984977
- SPOM_SPAC23C4.09C (chaperonin-containing T-complex associated protein): SPAC23C4.09cdelta (deletion, cell viability assay) PMID:34984977
- SPOM_SPAC27E2.03C (Obg-like ATPase): ola1delta (deletion, cell viability assay) PMID:34984977
- SPOM_SPAC3H1.08C (uncharacterized protein): SPAC3H1.08cdelta (deletion, cell viability assay) PMID:34984977
- SPOM_SPBC16C6.01C (lysine methyltransferase): SPBC16C6.01cdelta (deletion, cell viability assay) PMID:34984977
- SPOM_SPBC18E5.10 (Fe-sulfur cluster assembly protein): SPBC18E5.10delta (deletion, cell viability assay) PMID:34984977
- SPOM_SPBC215.06C (LYHRT family protein): SPBC215.06cdelta (deletion, cell growth assay) PMID:34984977
- SPOM_SPCC1494.08C (uncharacterized protein): SPCC1494.08cdelta (deletion, cell growth assay) PMID:34984977
- SPOM_SPCC63.06 (WD repeat-containing protein): wdr89delta (deletion, cell growth assay) PMID:34984977
- SPOM_SPNCRNA.1119 (ncRNA): SPNCRNA.1119delta (deletion, cell viability assay) PMID:34984977
- SPOM_SPNCRNA.1234 (ncRNA): SPNCRNA.1234delta (deletion, cell viability assay) PMID:34984977
- SPOM_SPNCRNA.282 (ncRNA): SPNCRNA.282delta (deletion, cell growth assay) PMID:34984977
- SPOM_SPNCRNA.989 (ncRNA): SPNCRNA.989delta (deletion, cell viability assay) PMID:34984977
- tif308 (translation initiation factor eIF3h (p40)): tif308delta (deletion, cell viability assay) PMID:34984977
- tif310 (translation initiation factor eIF3j (p35)): tif310delta (deletion, cell viability assay) PMID:34984977
- tlc4 (TLC domain-containing protein Tlc4): tlc4delta (deletion, cell viability assay) PMID:34984977
- tor1 (TORC2 serine/threonine protein kinase Tor1): tor1delta (deletion, cell viability assay) PMID:34984977
- tpp1 (trehalose-6-phosphate phosphatase Tpp1): tpp1delta (deletion, cell viability assay) PMID:34984977
- wdr44 (WD repeat-containing protein): wdr44delta (deletion, cell viability assay) PMID:34984977
- wis1 (mitogen-activated protein kinase kinase Wis1): wis1delta (deletion, cell viability assay) PMID:34984977

Further genes annotated to more specific terms (7):
SPOM_SPBP8B7.31 hsp104 atg20 SPOM_SPAP27G11.12 tfs1 phx1 SPOM_SPNCRNA.189

Identifier: FYPO:0009008
Synonyms: increased cell population viability during vegetative growth
Parent terms: is a cell population viability
Child terms with annotated genes: increased cell population viability on galactose carbon source (33); increased cell population viability on glycerol carbon source (8); increased cell population viability on xylose carbon source (11)
